resistance to chemicals: decreased (clotrimazole)
Candida albicans SC5314, Candida Genome Database phenotype annotations

Parent terms: is a resistance to chemicals: decreased

Genes whose perturbation gives this phenotype (37):
- DBP7 (putative ATP-dependent RNA helicase): null, heterozygous diploid, classical genetics, growth in liquid culture, confirmation of mutant phenotypes for heterozygous transposon insertion strains showing sensitivity  PMID:20494978
- CAALFM_C504920CA (putative RNA helicase): null, heterozygous diploid, classical genetics, growth in liquid culture, confirmation of mutant phenotypes for heterozygous transposon insertion strains showing sensitivity  PMID:20494978
- RPT5 (proteasome regulatory particle base subunit): null, heterozygous diploid, classical genetics, growth in liquid culture, confirmation of mutant phenotypes for heterozygous transposon insertion strains showing sensitivity  PMID:20494978
- FGR50 (Fgr50p): null, heterozygous diploid, classical genetics, growth in liquid culture, confirmation of mutant phenotypes for heterozygous transposon insertion strains showing sensitivity  PMID:20494978
- SEG1: null, heterozygous diploid, classical genetics, growth in liquid culture, confirmation of mutant phenotypes for heterozygous transposon insertion strains showing sensitivity  PMID:20494978
- SEC8 (exocyst subunit): null, heterozygous diploid, classical genetics, growth in liquid culture, confirmation of mutant phenotypes for heterozygous transposon insertion strains showing sensitivity  PMID:20494978
- CAALFM_C305020WA (uncharacterized protein): null, heterozygous diploid, classical genetics, growth in liquid culture, confirmation of mutant phenotypes for heterozygous transposon insertion strains showing sensitivity  PMID:20494978
- POL2 (DNA polymerase epsilon catalytic subunit): null, heterozygous diploid, classical genetics, growth in liquid culture, confirmation of mutant phenotypes for heterozygous transposon insertion strains showing sensitivity  PMID:20494978
- CAALFM_C112580WA (uncharacterized protein): null, heterozygous diploid, classical genetics, growth in liquid culture, confirmation of mutant phenotypes for heterozygous transposon insertion strains showing sensitivity  PMID:20494978
- CAALFM_CR03200CA (ribonuclease P/MRP protein subunit): null, heterozygous diploid, classical genetics, growth in liquid culture, confirmation of mutant phenotypes for heterozygous transposon insertion strains showing sensitivity  PMID:20494978
- CAALFM_C101290CA (uncharacterized protein): null, heterozygous diploid, classical genetics, growth in liquid culture, confirmation of mutant phenotypes for heterozygous transposon insertion strains showing sensitivity  PMID:20494978
- CAALFM_C404280CA (uncharacterized protein): null, heterozygous diploid, classical genetics, growth in liquid culture, confirmation of mutant phenotypes for heterozygous transposon insertion strains showing sensitivity  PMID:20494978
- MRR2 (Mrr2p): null, heterozygous diploid, classical genetics, growth in liquid culture, confirmation of mutant phenotypes for heterozygous transposon insertion strains showing sensitivity  PMID:20494978
- GDB1 (bifunctional 4-alpha-glucanotransferase/amylo-alpha-1,6-glucosidase): null, heterozygous diploid, classical genetics, growth in liquid culture, confirmation of mutant phenotypes for heterozygous transposon insertion strains showing sensitivity  PMID:20494978
- CAALFM_C203830WA (diphthine--ammonia ligase): null, heterozygous diploid, classical genetics, growth in liquid culture, confirmation of mutant phenotypes for heterozygous transposon insertion strains showing sensitivity  PMID:20494978
- CAALFM_C600810CA (uncharacterized protein): null, heterozygous diploid, classical genetics, growth in liquid culture, confirmation of mutant phenotypes for heterozygous transposon insertion strains showing sensitivity  PMID:20494978
- CAALFM_C602250WA (uncharacterized protein): null, heterozygous diploid, classical genetics, growth in liquid culture, confirmation of mutant phenotypes for heterozygous transposon insertion strains showing sensitivity  PMID:20494978
- CAALFM_C601870CA (uncharacterized protein): null, heterozygous diploid, classical genetics, growth in liquid culture, confirmation of mutant phenotypes for heterozygous transposon insertion strains showing sensitivity  PMID:20494978
- KSP1 (putative serine/threonine protein kinase): null, heterozygous diploid, classical genetics, growth in liquid culture, confirmation of mutant phenotypes for heterozygous transposon insertion strains showing sensitivity  PMID:20494978
- CAALFM_C504320CA (uncharacterized protein): null, heterozygous diploid, classical genetics, growth in liquid culture, confirmation of mutant phenotypes for heterozygous transposon insertion strains showing sensitivity  PMID:20494978
- VPS30: null, heterozygous diploid, classical genetics, growth in liquid culture, confirmation of mutant phenotypes for heterozygous transposon insertion strains showing sensitivity  PMID:20494978
- NBN1 (histone acetyltransferase): null, heterozygous diploid, classical genetics, growth in liquid culture, confirmation of mutant phenotypes for heterozygous transposon insertion strains showing sensitivity  PMID:20494978
- STE4 (G protein subunit beta): null, heterozygous diploid, classical genetics, growth in liquid culture, confirmation of mutant phenotypes for heterozygous transposon insertion strains showing sensitivity  PMID:20494978
- APM1 (Apm1p): null, heterozygous diploid, classical genetics, growth in liquid culture, confirmation of mutant phenotypes for heterozygous transposon insertion strains showing sensitivity  PMID:20494978
- PMT1 (dolichyl-phosphate-mannose-protein mannosyltransferase): null, homozygous diploid, classical genetics PMID:9694829
- CMD1 (calmodulin): null, heterozygous diploid, classical genetics, growth in liquid culture, confirmation of mutant phenotypes for heterozygous transposon insertion strains showing sensitivity  PMID:20494978
- NCP1 (Ncp1p): null, heterozygous diploid, classical genetics, growth in liquid culture, confirmation of mutant phenotypes for heterozygous transposon insertion strains showing sensitivity  PMID:20494978
- ERG2 (C-8 sterol isomerase): null, heterozygous diploid, classical genetics, growth in liquid culture, confirmation of mutant phenotypes for heterozygous transposon insertion strains showing sensitivity  PMID:20494978
- ERG11 (sterol 14-demethylase): null, heterozygous diploid, classical genetics, growth in liquid culture, confirmation of mutant phenotypes for heterozygous transposon insertion strains showing sensitivity  PMID:20494978
- CAALFM_C201820CA (uncharacterized protein): null, heterozygous diploid, classical genetics, growth in liquid culture, confirmation of mutant phenotypes for heterozygous transposon insertion strains showing sensitivity  PMID:20494978
- CAALFM_C304970CA (ubiquitin-ubiquitin ligase): null, heterozygous diploid, classical genetics, growth in liquid culture, confirmation of mutant phenotypes for heterozygous transposon insertion strains showing sensitivity  PMID:20494978
- C3_01010W_A: null, heterozygous diploid, classical genetics, growth in liquid culture, confirmation of mutant phenotypes for heterozygous transposon insertion strains showing sensitivity  PMID:20494978
- CAALFM_C406220CA (uncharacterized protein): null, heterozygous diploid, classical genetics, growth in liquid culture, confirmation of mutant phenotypes for heterozygous transposon insertion strains showing sensitivity  PMID:20494978
- CAALFM_C703620CA (uncharacterized protein): null, heterozygous diploid, classical genetics, growth in liquid culture, confirmation of mutant phenotypes for heterozygous transposon insertion strains showing sensitivity  PMID:20494978
- NOP4 (mRNA-binding ribosome biosynthesis protein): null, heterozygous diploid, classical genetics, growth in liquid culture, confirmation of mutant phenotypes for heterozygous transposon insertion strains showing sensitivity  PMID:20494978
- CAALFM_C500310CA (uncharacterized protein): null, heterozygous diploid, classical genetics, growth in liquid culture, confirmation of mutant phenotypes for heterozygous transposon insertion strains showing sensitivity  PMID:20494978
- SMC5 (DNA repair ATPase): null, heterozygous diploid, classical genetics, growth in liquid culture, confirmation of mutant phenotypes for heterozygous transposon insertion strains showing sensitivity  PMID:20494978
